Set3 complex
Xenopus tropicalis, Gene Ontology annotations

A histone deacetylase complex that is involved in transcriptional regulation. In S. cerevisiae, this complex consists of Set3p, Snt1p, Hos4p, Sif2p, Cpr1p, Hos2p, and Hst1p.

Identifier: GO:0034967
Synonyms: HDAC3 complex; SET3C
Parent terms: is a histone deacetylase complex; part of nuclear chromosome; part of chromatin
Aspect: cellular component
Evidence codes: IBA biological aspect of ancestor

Genes annotated directly (2):
- kmt2e (lysine (K)-specific methyltransferase 2E): part of, IBA
- setd5 (SET domain containing 5): part of, IBA
